Organism: Xenopus laevis
Source: Gene Ontology annotations
Aspect: biological process
Evidence codes: IMP mutant phenotype; ISS sequence or structural similarity

Genes annotated directly (5):
- hes7.L (hairy and enhancer of split 7, gene 1 L homeolog): acts upstream of or within, IMP PMID:11731236; ISS
- irx1.L (iroquois homeobox 1 L homeolog): acts upstream of or within, IMP PMID:11923198
- irx1.S (iroquois homeobox 1 S homeolog): acts upstream of or within, ISS
- nr6a1.S (nuclear receptor subfamily 6 group A member 1 S homeolog): acts upstream of or within, IMP PMID:10452854
- tshz1.L (teashirt zinc finger homeobox 1 L homeolog): acts upstream of or within, IMP PMID:16916510

Further genes annotated to more specific terms (1):
mak.L

GO term: midbrain-hindbrain boundary development
The process whose specific outcome is the progression of the midbrain-hindbrain boundary over time, from its formation to the mature structure. The midbrain-hindbrain domain of the embryonic brain is comprised of the mesencephalic vesicle and the first rhombencephalic vesicle at early somitogenesis stages.
Identifier: GO:0030917
Synonyms: isthmic organizer development; isthmomesencephalic boundary development; isthmus development; MHB development; midbrain-hindbrain orgainizer development
Parent terms: is a animal gross anatomical part developmental process; part of brain development; part of rostrocaudal neural tube patterning
Child terms with annotated genes: midbrain-hindbrain boundary initiation (1)
